Organism: Homo sapiens
Source: ChEA3 tissue library, colon
Content: genes co-expressed with the factor in samples of this tissue

Co-expressed genes (300):
TMPRSS11A RP11-312A15.1 CTB-47B8.4 SNX6P1 SRSF10P1 RP11-33E15.1 MTCO1P6 OR8K2P OR5J1P NR1H5P RP11-131K17.1 DEFB127 MTND4P25 SLC25A51P3 RP11-626K17.5 CTD-2651B20.4 BCL9P1 RP3-455H14.1 TBC1D21 OPHN1 CLEC2A ABCC9 RP11-395E19.4 MTND6P20 AC092013.1
SRRM1P2 TATDN2P3 RP11-101B14.1 OR4D7P MTCO1P21 MMP27 OR11G2 OR2AL1P RP11-521P1.1 RBM48P1 RP5-837O21.2 MS4A13 RBM46 AC008264.4 AP1B1P1 MTND1P4 AC007204.3 TOPAZ1 RP11-192C21.3 CCND3P2 RP11-101E19.7 EI24P3 RP11-1396O13.13 RP11-163O19.16 RP11-707M1.1
MTCO3P15 RPS10P21 RP11-68L18.2 KLF17 CLRN1 RD3L RP11-106D4.3 RP11-510I6.3 CTD-2054H24.1 RP11-331F4.1 RP11-375D13.1 C8orf74 RP11-402K9.1 PRSS37 RP11-85L21.5 UBTFL8 RPS15AP27 RP11-91J3.1 OR5T3 OR11G1P SERPINB13 CTC-535M15.1 MTND5P21 RP11-179A10.2 OR13C5
CDC27P3 RP11-74D7.1 AL023875.1 RPS26P5 RP11-10F11.3 SLC35G4 HMGB1P32 OR7E111P RP11-21G20.4 RP11-344L13.1 RP1-137F1.3 VN1R12P DPPA5P2 EIF5P2 HMGB3P2 HNRNPMP2 PABPC1P6 RP11-93H10.1 TMEM225 RP11-191A15.2 RP11-781E19.1 ANKRD20A8P RP11-453O22.1 RPS4XP4 RP11-162O12.1
PABPC1P8 PRAMEF15 OR7A3P CALM1P2 CST8 RP11-226P1.1 PRAMEF20 CCDC34P1 MDGA2 RP11-483E23.3 NACAP5 DDX39AP1 OR52L2P ZNF101P1 CTD-2501O3.2 DUXAP1 ADAM3A ZNF92P2 GLIPR1L2 CTC-360J11.4 PSMD7P1 NPM1P11 KRTAP13-6P DNAH8 RP11-593P24.4
RFC3P1 RP4-603I14.3 C2CD3 PRAMEF33 CTC-339O9.2 OR5P4P RP11-386B13.1 LIN28AP2 MTND2P6 PTCD2P2 RP11-432L12.1 RP11-636N17.1 RP11-507K13.6 AP000244.11 AC019185.3 TRIM49C ANKUB1 RP11-286H14.1 VN1R8P CTD-2272D18.2 CTSLP2 OR8I2 RP11-609L23.2 TBC1D3P3 ZNF705CP
ZNF33CP NLRP8 COL19A1 AC098614.3 ADCY8 ZNF863P NMNAT1P2 RP11-579O24.1 TSEN15P1 OR6W1P OR6C66P RPS7P2 RP11-55C6.1 NIPA2P4 PHB2P1 CTD-2350C19.5 RPS3AP30 MKNK2P1 RP11-182E14.1 RP11-45J1.1 OR11J5P GP5 CMB9-14B22.1 ZNF646P1 MTCO2P6
DPY19L2P1 B3GNTL1P2 TRIM49B RP13-278H16.2 SPATA31D4 GS1-466O4.2 PAICSP2 AC105402.2 RP11-864N7.1 GXYLT1P5 RP11-388E23.4 PCNPP4 OR4K16P UBE2V1P8 SLC4A1APP2 ECM1P2 THUMPD1P1 LL0XNC01-220B11.1 C4BPAP2 RP11-266I3.8 HSP90AB7P RP11-244H18.4 CIR1P3 PARP15 OR51F5P
RP1-197J16.1 GPR149 EXOC7P1 ADORA2BP1 ZSWIM5P3 RPS5P2 RP11-68D16.2 SEPTIN7P5 MTND1P29 RP11-128A6.3 RP11-478B9.2 MRPL50P4 RP11-529J17.1 OR10D1P RP11-526D8.7 IRF5P1 RP11-129H15.1 RP11-180I4.1 ART2P MORF4L1P6 CTB-118P15.3 RP11-320J16.1 RP4-775D17.1 NUTF2P8 MTND6P25
OR5H6 CGA RPL7P34 RP11-536C10.26 ARMC10 SUMO2P13 RP11-119H12.3 RP3-393B19.1 SLC9B1P4 RP3-358H7.1 RP11-548K12.12 STK33P1 RP11-753E22.3 RP11-265D19.8 RP11-373N24.2 AC007390.4 RP11-815I22.1 RBP3 RP1-177A13.1 CNOT7P1 RPL21P50 SETP11 OR8B6P RPL7L1P5 RP11-524C21.1
RP11-252O18.2 AC064853.3 UNGP3 ADAM18 HNRNPH3P1 RP11-143H17.1 OR8J2 PSMB11 MARK2P12 RP13-140E4.1 BX682235.1 RP11-511P7.4 RP11-274E7.1 RPL34P29 MTCO1P19 RP11-348M3.6 HTRA4 OR1X5P CTD-2062F14.2 OR52I1 PA2G4P3 MTND2P4 RNF212B HS6ST3 CCDC169
ERC2 OR10K2 RP11-366M4.15 ATP4B RP4-668E10.3 MTND6P11 RP11-374I15.1 EEF1DP6 OR1AA1P OR4K13 FGF12 C12orf42 CDH7 OR8B7P RP11-624D20.1 PTPRT HSPA8P13 SPATA3 OR10J8P MTND4LP10 MRPS18CP4 AGBL2 RBM22P6 RP11-647P12.2 BNIP3P19

Transcription factor: ZIM2 (zinc finger imprinted 2)
